# B cell deficiency

Organism: Homo sapiens
Source: DISEASES (Jensen lab), knowledge channel; confidence from 1 to 5

A primary immunnodeficiency disease that is caused by a lack of infection-fighting antibody producing B cells (immunoglobulins) or B cells that are not functioning properly.

Genes annotated directly (2):
- SAA2 (serum amyloid A2): confidence 3, AmyCo
- SAA1 (serum amyloid A1): confidence 3, AmyCo

Genes annotated directly: confidence 5, MedlinePlus (17):
ZNF341, LRBA, CR2, PRKCD, TNFRSF13C, CD40LG, IKZF1, CD81, IL21, TNFRSF13B, STAT3, NFKB1, MS4A1, CD19, NFKB2, ICOS, BTK

Further genes annotated to more specific terms (1):
- ADA (adenosine deaminase)

Identifier: DOID:2115
Synonyms: B cell (antibody) deficiencies; immunoglobulin heavy chain deficiency; immunoglobulin heavy chain deletion
Parent terms: is a primary immunodeficiency disease
Child terms with annotated genes: agammaglobulinemia (17); hyperimmunoglobulin syndrome (3); selective immunoglobulin deficiency disease (3)
